uracil phosphoribosyltransferase activity
Dictyostelium discoideum, Gene Ontology annotations

Catalysis of the reaction: diphosphate + UMP = 5-phospho-alpha-D-ribose 1-diphosphate + uracil.

Identifier: GO:0004845
Parent terms: is a pentosyltransferase activity
Aspect: molecular function
Evidence codes: IEA electronic annotation; ISS sequence or structural similarity

Genes annotated directly (1):
- uprt (uracil phosphoribosyltransferase): enables, IEA; ISS
